Organism: Candida tropicalis MYA-3404
Source: Gene Ontology annotations
Aspect: molecular function
Evidence codes: IEA electronic annotation

Genes annotated directly (1):
- HOM2: enables, IEA

GO term: aspartate-semialdehyde dehydrogenase (NADP+) activity
Catalysis of the reaction: L-aspartate 4-semialdehyde + NADP+ + phosphate = 4-phospho-L-aspartate + H+ + NADPH.
Identifier: GO:0004073
Parent terms: is a oxidoreductase activity, acting on the aldehyde or oxo group of donors, NAD or NADP as acceptor
